Organism: Mus musculus
Source: miEAA, GO Annotations indirect mature

microRNAs (2):
mmu-miR-155-5p mmu-miR-155-3p

microRNA set: negative regulation of hepatic stellate cell proliferation (GO:1904898)
